# scrotal fold

Organism: Mus musculus
Source: Alliance of Genome Resources curated wild-type expression
Aspect: anatomical structure

The scrotal fold (scr fold) (TS:24-TS:27). Two lateral scrotal folds are located ventrally at the base of the genital tubercle of male/penis, comprised of scrotal fold mesenchyme, skin and developing vasculature. Develop from scrotal swellings. The scotal folds join at the ventral midline (or perineal seam) at around TS:25, at the septum of scrotal fold. Become the scrotum at TS:28. Part of the male external genitalia and male reproductive system. Scrotal fold is larger than labial fold in female.

Genes expressed here (1):
- Esr1 (estrogen receptor 1 (alpha)): (TS24, RNA in situ) PMID:10330493

Further genes annotated to more specific terms (2):
Cma1, Tpsb2

Identifier: EMAPA:29316
Parent terms: part of male reproductive system; part of male external genitalia
Child terms with annotated genes: scrotal fold skin (2)
